Phenotype: chitin deposition: decreased
Species: Saccharomyces cerevisiae S288C
Database: Saccharomyces Genome Database phenotype annotations
Description: The pattern of chitin deposition in the cell wall.
Child terms with annotated genes: chitin deposition: decreased (Calcofluor White) (1); chitin deposition: decreased (caspofungin) (1)

Genes whose perturbation gives this phenotype (29):
- QDR2 (cation transporter): null, systematic mutation set, Chitin level (nmole GlcNAc/mg dry weight): 12.9 PMID:15715908
- SKT5 (Skt5p): reduction of function, classical genetics PMID:1532231; null, systematic mutation set, Chitin level (nmole GlcNAc/mg dry weight): 1.6 PMID:15715908; null, systematic mutation set, fluorescent Calcofluor white binding PMID:16818716
- DEP1 (Rpd3L histone deacetylase complex subunit DEP1): null, systematic mutation set, Chitin level (nmole GlcNAc/mg dry weight): 12.6 PMID:15715908
- PFA4 (palmitoyltransferase PFA4): unspecified, classical genetics PMID:16818716; null, systematic mutation set, fluorescent Calcofluor white binding PMID:16818716
- PEX14 (Pex14p): null, systematic mutation set, Chitin level (nmole GlcNAc/mg dry weight): 13.5 PMID:15715908
- MID2 (Mid2p): null, classical genetics, α-factor (4μM), 80% reduction in cell wall chitin synthesis relative to wt cells during shmoo formation in response  PMID:10348843
- YCX1 (Ycx1p): null, classical genetics PMID:36965615
- SDA1 (Sda1p): conditional, classical genetics, elevated temperature (37°C) PMID:10704371
- YPL261C (uncharacterized protein): null, systematic mutation set, Chitin level (nmole GlcNAc/mg dry weight): 13.1 PMID:15715908
- MRX20 (Mrx20p): null, systematic mutation set, Chitin level (nmole GlcNAc/mg dry weight): 13.6 PMID:15715908
- BCK1 (mitogen-activated protein kinase kinase kinase BCK1): null, systematic mutation set, Chitin level (nmole GlcNAc/mg dry weight): 12.5 PMID:15715908; null, systematic mutation set, fluorescent Calcofluor white binding PMID:16818716
- HSE1 (ESCRT-0 subunit protein HSE1): null, systematic mutation set, Chitin level (nmole GlcNAc/mg dry weight): 12.6 PMID:15715908
- CTK2 (Ctk2p): null, systematic mutation set, Chitin level (nmole GlcNAc/mg dry weight): 11.7 PMID:15715908
- BNI4 (Bni4p): null, systematic mutation set, Chitin level (nmole GlcNAc/mg dry weight): 13.3 PMID:15715908
- RPL20B (60S ribosomal protein eL20 RPL20B): null, systematic mutation set, Chitin level (nmole GlcNAc/mg dry weight): 9.2 PMID:15715908
- IST3 (U2 snRNP complex subunit IST3): null, systematic mutation set, Chitin level (nmole GlcNAc/mg dry weight): 13.2 PMID:15715908
- SLT2 (mitogen-activated serine/threonine-protein kinase SLT2): null, systematic mutation set, Chitin level (nmole GlcNAc/mg dry weight): 12.8 PMID:15715908; null, systematic mutation set, fluorescent Calcofluor white binding PMID:16818716
- CHS5 (Chs5p): null, classical genetics, chitin content is 25% of wild-type PMID:9111317; null, systematic mutation set, Chitin level (nmole GlcNAc/mg dry weight): 3.2 PMID:15715908; null, classical genetics, decreased calcofluor white staining of the cell wall PMID:16498409; 1 more
- DOT1 (histone methyltransferase DOT1): null, systematic mutation set, Chitin level (nmole GlcNAc/mg dry weight): 13.2 PMID:15715908
- CHS7 (Chs7p): null, classical genetics PMID:10366589; null, systematic mutation set, Chitin level (nmole GlcNAc/mg dry weight): 1.8 PMID:15715908; null, systematic mutation set, fluorescent Calcofluor white binding PMID:16818716
- UTH1 (SUN family protein UTH1): null, systematic mutation set, Chitin level (nmole GlcNAc/mg dry weight): 12.4 PMID:15715908; null, classical genetics, cell walls have increased beta-D-glucan levels PMID:20070376
- YNL179C: null, systematic mutation set, Chitin level (nmole GlcNAc/mg dry weight): 13.2 PMID:15715908
- HOP2 (Hop2p): null, systematic mutation set, Chitin level (nmole GlcNAc/mg dry weight): 11.7 PMID:15715908
- YGL081W (uncharacterized protein): null, systematic mutation set, Chitin level (nmole GlcNAc/mg dry weight): 13.6 PMID:15715908
- UFD4 (putative ubiquitin-protein ligase UFD4): null, systematic mutation set, Chitin level (nmole GlcNAc/mg dry weight): 11.8 PMID:15715908
- CHS6 (Chs6p): reduction of function, classical genetics PMID:1532231; null, systematic mutation set, Chitin level (nmole GlcNAc/mg dry weight): 2.4 PMID:15715908; null, classical genetics, decreased calcofluor white staining of the cell wall PMID:16498409; 1 more
- YPK1 (serine/threonine protein kinase YPK1): null, systematic mutation set, Chitin level (nmole GlcNAc/mg dry weight): 12.7 PMID:15715908
- PFK2 (6-phosphofructokinase subunit beta): null, systematic mutation set, Chitin level (nmole GlcNAc/mg dry weight): 13.5 PMID:15715908
- CHS3 (chitin synthase CHS3): reduction of function, classical genetics PMID:1532231; unspecified, classical genetics PMID:2050737; null, systematic mutation set, Chitin level (nmole GlcNAc/mg dry weight): 1.8 PMID:15715908; 1 more

Further genes annotated to more specific terms (1):
SEC59
